# glutaminyl-tRNA synthase (glutamine-hydrolyzing) activity

Organism: Candida albicans SC5314
Source: Gene Ontology annotations
Aspect: molecular function
Evidence codes: IBA biological aspect of ancestor

Catalysis of the reaction: L-glutamine + glutamyl-tRNA(Gln) + ATP = L-glutamate + glutaminyl-tRNA(Gln) + phosphate + ADP.

Genes annotated directly (2):
- CAALFM_C105610WA (glutamyl-tRNA(Gln) amidotransferase subunit): contributes to, IBA
- CAALFM_C504710WA (glutamyl-tRNA(Gln) amidotransferase subunit): contributes to, IBA

Identifier: GO:0050567
Parent terms: is a carbon-nitrogen ligase activity, with glutamine as amido-N-donor; is a catalytic activity, acting on a tRNA
